Disease: Meningitis in children
Species: Homo sapiens
Database: DisGeNET, all sources
UMLS: C3825986
Class: Disease or Syndrome

Score below 0.1, mostly text-mined (9):
TLR9, AZU1, CALCA, FCGR1A, CFH, NFKBIE, UROD, RHOF, RNF34
